Retinal Thinning
Homo sapiens, Harmonizome dataset DisGeNET Gene-Phenotype Associations

Link: https://www.disgenet.org/browser/0/1/0/C3549703
Set type: phenotype
Association: gene-phenotype associations curated from genetic association studies
Measurement: genetic association by data aggregation from genome-wide association and other genetic association studies

Genes (11):
ABCA4, ALDH3A2, CFAP418, CNGB3, COL2A1, ELOVL4, HLA-A, LAMA1, POMGNT1, PROM1, PRPH2
